# SHP-77

Organism: Homo sapiens
Source: Enrichr library DepMap CRISPR GeneDependency CellLines 2023
Set type: genes whose CRISPR knockout reduces the fitness of a cancer cell line
Resource: https://depmap.org/

Genes (403):
ABHD11, ACACA, ACHE, ADAT2, ADRM1, AGAP9, AGPAT1, AIFM1, ALX3, AMBRA1, ANKRD31, AP1G2, APEX2, ARHGAP11A, ARL4D, ARMH3, ASIC1, ATP5ME, ATP5MG, ATRX, ATXN10, AURKAIP1, BARD1, BCS1L, BET1,
BOLA3, BRAP, BRCA1, BRD1, BRMS1, BRPF1, BTAF1, C18ORF21, C1QTNF9, CAD, CASC3, CBX1, CCDC144A, CD46, CD55, CDIN1, CEACAM6, CEP152, CEP55, CHKA, CHTF18, CHTF8, CIRSR, CKS2, CMC1,
COA5, COA6, COA7, COG2, COG7, COP1, COQ2, COQ5, COQ7, COX10, COX4I1, COX5B, COX6B1, COX6C, CPAMD8, CTC1, CTDNEP1, CUL2, CWC25, CYC1, DDI2, DDX28, DET1, DICER1, DLD,
DLST, DMAC1, DMRTC2, DNAJA1, DNAJC19, DNLZ, DPH6, DPY30, DROSHA, DSCC1, DUXA, DYNLT4, E2F3, EARS2, ECSIT, ELAVL1, EMC1, ENPP7, EPOP, ERAL1, ERLIN2, ERN2, FAAP24, FAF2, FAHD2B,
FAM91A1, FANCE, FARS2, FASTKD5, FBXL4, FIS1, FKBP4, FLII, FOXA2, FOXO3, FOXO3B, FPGS, GABPB2, GART, GATC, GFM1, GLMN, GLRX5, GMNN, GOLGA6L6, GOLGA8R, GOLT1B, GPR75, GTPBP10, H1-2,
H2AC7, H2AC8, H3C1, H3C11, HEMK2, HIKESHI, HNRNPA1, HOXA9, HOXC9, HOXD13, IBA57, IDH3A, IMMT, IMPDH2, INTS14, INTS15, IPPK, IREB2, ISCA1, ITPK1, KAT2A, KAT7, KCNJ9, KDM8, KHDC4,
KIF14, KIF22, KIFBP, KPNA2, KPNA6, KRAS, KRT31, KRTAP10-1, KRTAP19-7, LARP4, LARS2, LDB1, LGALS7B, LIAS, LLPH, LMNA, LRRC37A3, LST1, MATR3, MBD6, MECR, MED24, MEIOC, METTL15, METTL17,
METTL25B, MFSD1, MICOS10, MICOS13, MIX23, MPRIP, MRE11, MRM3, MRPL14, MRPL16, MRPL17, MRPL19, MRPL20, MRPL22, MRPL23, MRPL24, MRPL3, MRPL47, MRPL48, MRPL50, MRPL51, MRPL54, MRPL9, MRPS15, MRPS17,
MRPS18B, MRPS25, MRPS27, MRPS30, MRPS31, MRPS35, MRPS6, MRPS7, MT2A, MTFMT, MTG1, MTRF1L, MTRFR, MYCT1, MYO9B, NAA35, NAMPT, NARS2, NCF1, NDUFA10, NDUFA2, NDUFA3, NDUFA6, NDUFA8, NDUFA9,
NDUFAF4, NDUFAF7, NDUFB11, NDUFB2, NDUFB4, NDUFB5, NDUFB6, NDUFB8, NDUFS1, NDUFS2, NDUFS3, NDUFS7, NFE2L2, NFRKB, NFU1, NMNAT1, NOA1, NSUN4, NUBPL, NUP58, NXT1, OR4K1, OR5H15, OR6C6, OR7G1,
OR7G2, OXSM, PAGE2, PALB2, PARN, PARS2, PCNP, PCYT2, PDCD6IP, PDGFRA, PDZK1, PFAS, PI4KB, PIGC, PIGO, PIGS, PIGU, PIGV, PITRM1, PLAC9, PNKP, POLE3, POLG2, PPCS, PPIH,
PPP6C, PRCC, PRRC2A, PRUNE1, PSAT1, PSG4, PSG5, PSMF1, PSMG1, PSTK, PTCD1, PTTG1, PYURF, QRSL1, RAB10, RAB11A, RAB6A, RABIF, RAD51B, RALGAPA1, RARS2, RBM10, RBM18, RELA, REV3L,
RFK, RING1, RNASE13, RNF207, RNF31, RNF40, RNH1, RPRD1B, RPS6KB1, RPUSD3, RPUSD4, RTRAF, SCARF2, SCG5, SCO2, SCYL1, SDHA, SDHAF1, SDHB, SEPHS2, SEPSECS, SETD1B, SETD5, SHLD2, SINHCAF,
SLC25A26, SLC25A38, SLC25A41, SLC25A51, SLC2A1, SLC31A1, SLC33A1, SLC39A10, SLC4A7, SLC5A3, SLC7A5, SMIM3, SNRNP48, SOWAHC, SPAG5, SSBP1, SSH1, STARD7, STN1, STOML2, STRC, SULT6B1, SVBP, TADA2A, TAFAZZIN,
TBC1D10C, TBX3, TEFM, TEN1, TEX44, TFB1M, TKT, TMEM11, TMEM167A, TMEM41B, TMX2, TNPO1, TOX4, TRIM61, TRIP13, TRMT10C, TRUB2, TSC22D2, TSEN34, TUBD1, TUBE1, TUFM, TXN2, UBA5, UBA6,
UBE2H, UBE2Q1, UBE2V1, UCHL5, UFC1, UGT2B11, UMPS, UNC50, UQCC1, UQCRB, VDAC2, VTI1B, WAPL, WARS2, WDR26, XAGE3, XPR1, XRCC2, YEATS2, YME1L1, ZC3H13, ZNF322, ZNF486, ZNF511, ZNF593,
ZNF730, ZNF91, ZZZ3
